microRNA set: C1QTNF1
Species: Homo sapiens
Database: miEAA, miRTarBase mature

microRNAs (7):
hsa-miR-26b-5p, hsa-miR-3125, hsa-miR-335-5p, hsa-miR-3916, hsa-miR-6815-5p, hsa-miR-6859-5p, hsa-miR-6865-5p
